Organism: Homo sapiens
Source: CellMarker 2.0
Tissue: Intestine
Condition: normal

Marker genes (5):
- LGR5 (leucine rich repeat containing G protein-coupled receptor 5): experiment (PMID 30792186, 32094658)
- ASCL2 (achaete-scute family bHLH transcription factor 2): experiment (PMID 30792186)
- OLFM4 (olfactomedin 4): experiment (PMID 31744909, 34385390, 34535662)
- SMOC2 (SPARC related modular calcium binding 2): experiment (PMID 30792186)
- AXIN2 (axin 2): experiment (PMID 30792186)

Cell type: Stem cell, Intestine
Cell Ontology: CL:0000034
Papers: Human colon organoids reveal distinct physiologic and oncogenic Wnt responses. The Journal of experimental medicine 2019 (PMID 30792186) | Genomic and transcriptomic profiling of carcinogenesis in patients with familial adenomatous polyposis. Gut 2019 (PMID 31744909) | Targeting the cytoskeleton to direct pancreatic differentiation of human pluripotent stem cells. Nature biotechnology 2020 (PMID 32094658) | Molecular phenotyping reveals the identity of Barrett's esophagus and its malignant transition. Science (New York, N.Y.) 2021 (PMID 34385390) | A CRISPR/Cas9 genetically engineered organoid biobank reveals essential host factors for coronaviruses. Nature communications 2021 (PMID 34535662)
